Organism: Homo sapiens
Source: PANTHER Pathway, Enrichment Map gene sets

Genes (59):
GNAS, ADCY8, PRKCE, MAP2K1, AKT2, PRKCB, AKT3, ADCY10, PLCB3, MAPK1, EDN1, PRKCI, GNAL, AKT1, PRKCD, MAP2K2, PLCB1, ADCY7, PRKCZ, PRKCH, PRKAR1B, GUCY1B1, ADCY2, GNA11, GUCY1A2,
PRKAR2B, ADCY5, PRKACB, PRKACA, ADCY9, EDNRA, ITPR1, GUCY1A1, PRKCQ, EDNRB, GNAQ, ADCY3, EDN3, PRKG2, ARAF, PRKAR1A, ADCY4, MAPK3, PLA2G4A, GNA14, ADCY6, RAF1, PRKCA, PRKG1, EDN2,
PRKACG, PRKCG, PLCB4, PLCB2, ITPR2, ITPR3, NOS3, ADCY1, PRKAR2A

Pathway: untitled
Identifier: P00019
